Organism: Homo sapiens
Source: Harmonizome dataset LOCATE Curated Protein Localization Annotations
Set type: cellular component
Association: protein-cellular component associations from low-throughput or high-throughput protein localization assays
Measurement: association by data aggregation

Genes (25):
- AMOT (angiomotin)
- ARHGAP17 (Rho GTPase activating protein 17)
- CLDN1 (claudin 1)
- CLDN10 (claudin 10)
- CLDN11 (claudin 11)
- CLDN14 (claudin 14)
- CLDN15 (claudin 15)
- CLDN16 (claudin 16)
- CLDN2 (claudin 2)
- CLDN3 (claudin 3)
- CLDN5 (claudin 5)
- CLDN6 (claudin 6)
- CLDN9 (claudin 9)
- FIS1 (fission, mitochondrial 1)
- ILK (integrin linked kinase)
- JAM2 (junctional adhesion molecule 2)
- MTDH (metadherin)
- PALS1 (protein associated with LIN7 1, MAGUK p55 family member)
- PARD3B (par-3 family cell polarity regulator beta)
- PARD6A (par-6 family cell polarity regulator alpha)
- PTPRS (protein tyrosine phosphatase receptor type S)
- SYNPO (synaptopodin)
- TJP1 (tight junction protein 1)
- VAPA (VAMP associated protein A)
- WNK4 (WNK lysine deficient protein kinase 4)

Gene set: cell junction
A cellular component that forms a specialized region of connection between two cells or between a cell and the extracellular matrix. At a cell junction, anchoring proteins extend through the plasma membrane to link cytoskeletal proteins in one cell to cytoskeletal proteins in neighboring cells or to proteins in the extracellular matrix. (Gene Ontology, GO_0030054)
Link: http://locate.imb.uq.edu.au/searchpages/HumanGO:0030054.shtml
